UTY (Homo sapiens): relations recorded in MSigDB transcription factor motif sets

UTY has its expression controlled by EN1; FOXA2; FOXO1; FOXO3; HOXA9; LEF1; MAX; MEIS1; MYC; SP1; ZIC2.